Organism: Homo sapiens
Source: miEAA, GO Annotations indirect mature

microRNAs (85):
hsa-miR-877-5p, hsa-miR-4699-3p, hsa-miR-4267, hsa-miR-6857-5p, hsa-miR-335-3p, hsa-miR-10b-5p, hsa-miR-7-5p, hsa-miR-4691-5p, hsa-miR-6808-5p, hsa-miR-3198, hsa-miR-374b-5p, hsa-miR-2682-3p, hsa-miR-10a-5p, hsa-miR-940, hsa-miR-3148, hsa-miR-877-3p, hsa-miR-4667-3p, hsa-miR-642a-5p, hsa-miR-4275, hsa-miR-373-3p, hsa-miR-26a-5p, hsa-miR-16-5p, hsa-miR-4775, hsa-miR-4469, hsa-miR-4441,
hsa-miR-6077, hsa-miR-6796-5p, hsa-let-7b-5p, hsa-miR-3194-3p, hsa-miR-491-5p, hsa-miR-6792-3p, hsa-miR-1236-3p, hsa-miR-573, hsa-miR-7151-3p, hsa-miR-7112-3p, hsa-miR-3616-5p, hsa-miR-3611, hsa-miR-1305, hsa-miR-6739-5p, hsa-miR-4270, hsa-miR-331-3p, hsa-miR-335-5p, hsa-miR-4692, hsa-miR-374a-5p, hsa-miR-139-5p, hsa-miR-6722-3p, hsa-miR-636, hsa-miR-4505, hsa-miR-204-3p, hsa-miR-27b-3p,
hsa-miR-421, hsa-miR-3151-5p, hsa-miR-3153, hsa-miR-5001-3p, hsa-miR-595, hsa-miR-5586-5p, hsa-miR-2276-5p, hsa-miR-6733-5p, hsa-miR-4793-5p, hsa-miR-4472, hsa-miR-6892-3p, hsa-miR-6781-3p, hsa-miR-92b-3p, hsa-miR-1909-3p, hsa-miR-4711-5p, hsa-miR-4438, hsa-miR-423-3p, hsa-miR-4795-5p, hsa-miR-590-3p, hsa-miR-4646-5p, hsa-miR-4447, hsa-miR-6742-5p, hsa-miR-549a-3p, hsa-miR-4514, hsa-miR-1470,
hsa-miR-361-5p, hsa-miR-26b-5p, hsa-miR-4668-5p, hsa-miR-93-3p, hsa-miR-5787, hsa-miR-6893-5p, hsa-miR-106b-5p, hsa-miR-4450, hsa-miR-6754-5p, hsa-miR-5196-3p

microRNA set: ATP:ADP antiporter activity (GO:0005471)
